# protein N-glycosylation (eukaryotic) initial steps

Organism: Saccharomyces cerevisiae
Source: YeastCyc, ConsensusPathDB

Genes (29):
STT3, KTR2, ALG9, ALG6, OST1, KTR6, ALG3, ALG12, KTR5, ALG5, ALG8, OST3, ALG11, ALG7, KTR4, ALG13, DPM1, ALG14, YUR1, WBP1, ALG2, OST4, OST2, OST5, ALG1,
OST6, DIE2, KTR7, SWP1
